microRNA set: GO0034394 protein localization at cell surface
Species: Mus musculus
Database: miEAA, miRWalk GO mature

microRNAs (14):
mmu-let-7b-5p, mmu-miR-149-5p, mmu-miR-155-5p, mmu-miR-15a-5p, mmu-miR-200a-3p, mmu-miR-223-3p, mmu-miR-24-3p, mmu-miR-26a-5p, mmu-miR-31-5p, mmu-miR-324-3p, mmu-miR-34b-5p, mmu-miR-425-5p, mmu-miR-541-5p, mmu-miR-9-5p
